# malate dehydrogenase (decarboxylating) (NAD+) activity

Organism: Candidozyma auris
Source: Gene Ontology annotations
Aspect: molecular function
Evidence codes: IEA electronic annotation

Catalysis of the reaction: (S)-malate + NAD+ = pyruvate + CO2 + NADH.

Genes annotated directly (1):
- B9J08_005497: enables, IEA

Identifier: GO:0004471
Synonyms: malate dehydrogenase (oxaloacetate-decarboxylating) activity
Parent terms: is a malic enzyme activity; is a oxidoreductase activity, acting on the CH-OH group of donors, NAD or NADP as acceptor
